# non-membrane-bounded organelle

Organism: Homo sapiens
Source: Harmonizome dataset GO Cellular Component Annotations 2015
Set type: cellular component

Organized structure of distinctive morphology and function, not bounded by a lipid bilayer membrane. Includes ribosomes, the cytoskeleton and chromosomes. (Gene Ontology, GO_0043228)

Genes (2362):
AAAS, AATF, ABCB8, ABCF1, ABHD14B, ABHD5, ABI1, ABI2, ABL1, ABL2, ABLIM1, ABLIM2, ABRA, ABT1, ABTB1, ACACA, ACADVL, ACAT2, ACIN1, ACOT13, ACOX1, ACSL3, ACSL4, ACSL5, ACTA1,
ACTA2, ACTB, ACTBL2, ACTG1, ACTG2, ACTL6B, ACTL7A, ACTL7B, ACTL8, ACTL9, ACTN1, ACTN2, ACTN4, ACTR1A, ACTR1B, ACTR2, ACTR3, ACTR6, ACTRT1, ACTRT2, ACTRT3, ADAM17, ADAM8, ADAR, ADARB1,
ADCY10, ADD1, ADD3, AEN, AFAP1, AFAP1L1, AFF4, AGAP2, AGBL2, AGBL4, AGBL5, AGO1, AGO2, AGO3, AGO4, AGPS, AHCTF1, AHI1, AHNAK, AIF1L, AIFM2, AJUBA, AK6, AK9, AKAP12,
AKAP4, AKAP8, AKAP9, AKT1, AKTIP, ALDOA, ALDOC, ALKBH2, ALKBH8, ALMS1, ALOX15, ALOX15B, ALS2, AMPH, ANAPC11, ANG, ANK1, ANK2, ANK3, ANKRA2, ANKRD1, ANKRD23, ANKRD26, ANLN, ANP32B,
ANXA11, ANXA2, AOPEP, APBB1IP, APBB3, APC, APC2, APEX1, APEX2, APOB, APOBEC3F, APOBEC3G, APOBEC3H, APOD, APTX, ARAP3, ARC, ARFGAP2, ARFGEF1, ARHGAP21, ARHGAP24, ARHGAP26, ARHGAP32, ARHGAP35, ARHGAP39,
ARHGAP6, ARHGDIA, ARHGDIB, ARHGEF10, ARHGEF2, ARHGEF25, ARID3A, ARID5A, ARL2, ARL2BP, ARL3, ARL4A, ARL4D, ARL6IP4, ARPC1A, ARPC1B, ARPC2, ARPC3, ARPC5, ASH1L, ASPM, ASZ1, ATAD3A, ATAT1, ATF3,
ATF7IP2, ATG2A, ATG2B, ATM, ATP5F1B, ATP6V0D1, ATP6V1D, ATR, ATXN1L, ATXN2, ATXN2L, ATXN7, AUNIP, AURKA, AURKB, AURKC, AVIL, AXIN2, B9D1, B9D2, BAIAP2, BAIAP2L1, BANF1, BARD1, BARX2,
BASP1, BAZ1A, BAZ1B, BAZ2A, BBS1, BBS4, BBS7, BCAP31, BCAR1, BCAS2, BCAS3, BCL2L1, BCL9L, BCLAF1, BFSP1, BHLHE40, BICD1, BICD2, BICDL1, BIN1, BIN2, BIRC2, BIRC5, BLM, BLOC1S2,
BMAL1, BMAL2, BMERB1, BMS1, BOD1, BOD1L2, BRCA1, BRCA2, BRD4, BRIX1, BRK1, BRSK1, BRSK2, BRWD1, BSN, BTBD1, BTBD10, BTBD2, BTBD6, BTD, BTN3A3, BUB1, BUB1B, BUB3, BUD23,
BYSL, C10orf90, C15orf62, C1D, C1QBP, C2CD3, C2CD4B, C6orf89, C9orf72, CA9, CABP1, CABYR, CALCOCO2, CALD1, CAMK2N2, CAMK4, CAMSAP2, CAMSAP3, CANX, CAP1, CAPG, CAPN2, CAPN3, CAPRIN1, CAPRIN2,
CAPZA1, CAPZA2, CAPZA3, CAPZB, CARF, CARHSP1, CASK, CASP8, CASS4, CATIP, CAV1, CBFA2T3, CBX1, CBX3, CBX5, CC2D2A, CCDC106, CCDC110, CCDC137, CCDC14, CCDC15, CCDC28B, CCDC39, CCDC6, CCDC61,
CCDC77, CCDC78, CCDC8, CCDC85B, CCDC86, CCDC92, CCHCR1, CCNA1, CCNB1, CCNB2, CCND2, CCNF, CCNL2, CCNT1, CCP110, CCSAP, CCSER2, CCT3, CCT4, CCT5, CCT8, CD2AP, CDC14A, CDC14B, CDC16,
CDC20, CDC25B, CDC27, CDC42, CDC42BPB, CDC42EP1, CDC42EP2, CDC42EP3, CDC42EP4, CDC42EP5, CDC42SE1, CDC42SE2, CDC45, CDC5L, CDC7, CDCA2, CDCA5, CDCA7L, CDCA8, CDH1, CDK1, CDK12, CDK16, CDK2, CDK4,
CDK5, CDK5R1, CDK5RAP2, CDK5RAP3, CDK6, CDKL2, CDKN2AIP, CDV3, CDX2, CENPA, CENPB, CENPC, CENPE, CENPF, CENPH, CENPI, CENPK, CENPM, CENPN, CENPO, CENPQ, CENPT, CENPU, CENPV, CENPW,
CEP104, CEP112, CEP120, CEP126, CEP128, CEP131, CEP135, CEP152, CEP162, CEP164, CEP170, CEP19, CEP20, CEP250, CEP290, CEP295, CEP350, CEP41, CEP43, CEP44, CEP55, CEP57, CEP63, CEP68, CEP70,
CEP72, CEP76, CEP78, CEP83, CEP85, CEP85L, CEP89, CEP95, CEP97, CERKL, CETN1, CETN2, CETN3, CFAP20, CFAP221, CFAP46, CFAP74, CFDP1, CFL1, CFL2, CHAMP1, CHCHD1, CHD2, CHD3, CHD4,
CHD7, CHEK1, CHMP1A, CHP1, CHTOP, CIAO2B, CIAPIN1, CIB1, CIDEA, CIDEB, CIDEC, CIRBP, CIT, CKAP2, CKAP2L, CKAP4, CKAP5, CLASP1, CLASP2, CLIC4, CLIC5, CLIP1, CLK3, CLNS1A, CLOCK,
CLPX, CLTC, CLTCL1, CMPK1, CNN1, CNN2, CNN3, CNOT1, CNOT12, CNOT3, CNOT7, CNOT9, CNTLN, CNTRL, CNTROB, COG7, COIL, COP1, CORO1A, CORO1B, CORO1C, CORO2A, CORO2B, CORO6, COTL1,
CPAP, CPEB1, CPS1, CPT2, CRACR2A, CRBN, CRIPT, CRK, CRMP1, CROCC, CRYAB, CRYL1, CSNK1A1, CSNK1D, CSPP1, CSRP3, CSTB, CTAG2, CTCF, CTDP1, CTNNA1, CTNNA2, CTNNA3, CTNNAL1, CTNNB1,
CTNS, CTSB, CTSV, CTTN, CTTNBP2NL, CUL7, CUTC, CYB5R3, CYLD, DAB2, DACH1, DAG1, DAP3, DAPK1, DAXX, DBN1, DBNL, DBT, DCAF1, DCAF12, DCAF13, DCAF17, DCLK2, DCLRE1A, DCLRE1B,
DCP1A, DCP1B, DCP2, DCTN1, DCTN2, DCTN3, DCTN4, DCTN5, DCTN6, DCX, DDAH2, DDX1, DDX11, DDX17, DDX18, DDX20, DDX21, DDX23, DDX24, DDX25, DDX28, DDX31, DDX3X, DDX4, DDX47,
DDX5, DDX50, DDX51, DDX52, DDX54, DDX56, DDX6, DDX60, DEAF1, DEDD, DEDD2, DEK, DENND2A, DEUP1, DFFA, DFFB, DGAT2, DGCR8, DGKQ, DHCR24, DHX15, DHX30, DHX33, DHX37, DHX9,
DIAPH1, DIAPH2, DIDO1, DIMT1, DIS3, DIS3L, DIS3L2, DISC1, DKC1, DLC1, DLG4, DLGAP5, DMC1, DMD, DMP1, DMRTC2, DMTN, DNA2, DNAH9, DNAI1, DNAJB1, DNAJB9, DNAJC14, DNAJC21, DNAJC24,
DNAJC7, DNMBP, DNMT3A, DNTTIP1, DNTTIP2, DOCK2, DOCK4, DPF2, DRC1, DROSHA, DRP2, DST, DSTN, DTL, DYNC1H1, DYNC1I1, DYNC1I2, DYNC1LI1, DYNC1LI2, DYNC2I2, DYNLL1, DYNLL2, DYNLRB1, DYNLT1, DYNLT3,
DZIP1, DZIP1L, E2F5, E4F1, EBNA1BP2, ECPAS, ECT2, EDA, EDC3, EDC4, EDF1, EED, EEF1A1, EEF1D, EFHC1, EHD1, EHMT1, EHMT2, EIF1AD, EIF2AK2, EIF2AK4, EIF2S1, EIF3A, EIF4E, EIF6,
ELL2, ELL3, ELMO1, ELMO2, ELMO3, ELMOD1, ELMOD2, ELMOD3, ELP1, ELP3, EMC2, EME1, EMG1, EML2, EML4, ENC1, ENDOV, ENKD1, EPB41, EPB41L1, EPB41L3, EPB41L4A, EPB41L4B, EPB41L5, EPB42,
EPPK1, ERAL1, ERC2, ERCC2, ERCC5, ERCC6, ERCC6L, ERGIC2, ERI1, ERI2, ERI3, ERMN, ESCO2, ESF1, ESPL1, ESRRA, ETV4, ETV6, EVC2, EVI5, EVL, EVPL, EWSR1, EXOSC1, EXOSC10,
EXOSC2, EXOSC3, EXOSC4, EXOSC5, EXOSC6, EXOSC7, EXOSC8, EXOSC9, EYA2, EYA3, EZR, F11R, FAAH, FAAP100, FAAP20, FABP4, FAF2, FAM161A, FAM193B, FAM32A, FAM9A, FANCA, FANCD2, FANCG, FARP1,
FARP2, FBF1, FBL, FBXL7, FBXO11, FBXO25, FBXO32, FBXO5, FBXW11, FBXW7, FCF1, FEN1, FER, FERMT3, FES, FEZ1, FGD1, FGD2, FGD3, FGD4, FGD5, FGD6, FGF1, FGF13, FGF18,
FGF22, FGR, FHL2, FIGNL1, FILIP1, FLNA, FLNB, FLNC, FMN2, FMR1, FMR1NB, FNBP1, FNBP1L, FOXA1, FOXJ2, FOXK1, FRG1, FRMD1, FRMD3, FRMD4A, FRMD4B, FRMD5, FRMD6, FRMD7, FRMD8,
FRMPD1, FRMPD2, FRMPD3, FRMPD4, FSCN1, FSCN2, FSCN3, FTCD, FTSJ3, FUZ, FXR1, FYB1, G0S2, G2E3, G3BP1, G6PD, GABARAP, GAN, GAPDH, GAR1, GAS2L1, GAS2L2, GAS2L3, GATA3, GCFC2,
GCN1, GDPD2, GEM, GEMIN2, GEMIN4, GEN1, GET3, GGN, GIMAP2, GIMAP7, GJA1, GNAI1, GNAI2, GNAI3, GNL2, GNL3, GNL3L, GOLGA3, GORAB, GPBP1, GPHN, GPRC5B, GRB2, GRB7, GRSF1,
GRWD1, GSK3B, GSN, GTF2B, GTF2E1, GTF2F2, GTF2H5, GTF3C1, GTPBP10, GTPBP4, GYPC, GYS2, GZF1, H1-0, H1-10, H1-6, H1-8, H2AX, H2AZ1, HADHA, HADHB, HAND1, HAP1, HARBI1, HASPIN,
HAUS1, HAUS2, HAUS3, HAUS4, HAUS5, HAUS6, HAUS7, HAUS8, HAX1, HDAC8, HEATR1, HELQ, HENMT1, HEPACAM2, HERC2, HIF1A, HILPDA, HINFP, HINT1, HINT2, HINT3, HIP1, HIP1R, HIRIP3, HJURP,
HLTF, HMG20B, HMGA2, HMGB1, HMGB2, HMGB3, HMGB4, HMGN5, HMOX1, HNRNPA1, HNRNPK, HNRNPM, HNRNPR, HNRNPU, HOMER2, HOMEZ, HOOK2, HOOK3, HORMAD1, HORMAD2, HOXA13, HOXC8, HP1BP3, HSBP1, HSCB,
HSD17B11, HSD17B13, HSPA14, HSPA6, HSPA8, HSPA9, HSPB1, HSPB7, HTRA2, HUS1, HUS1B, HYLS1, ID2, ID3, IDH3G, IDO1, IFI16, IFIT5, IFT140, IFT20, IFT22, IFT25, IFT27, IFT38, IFT43,
IFT46, IFT52, IFT54, IFT56, IFT57, IFT74, IFT80, IFT81, IFT88, IGF2BP1, IGF2BP2, IK, IKBKG, IL33, IL37, ILF2, ILF3, IMP3, IMP4, INA, INCENP, ING3, INO80B, INO80C, INO80E,
INPP5E, INPPL1, INTS6, INTS7, INVS, IP6K1, IP6K2, IPMK, IPO5, IQCB1, IQGAP1, IQGAP2, IRAG2, IRAK1, ISG20, ISG20L2, IST1, ITGB1BP1, ITGB3BP, ITPR1, ITPR3, ITSN2, IVNS1ABP, JAK1, JAK2,
JAK3, JMJD6, JMY, JTB, JUN, JUP, KALRN, KANSL1, KANSL3, KARS1, KAT2A, KAT2B, KAT5, KAT6A, KAT7, KAT8, KATNA1, KATNB1, KATNBL1, KAZN, KBTBD8, KCNJ8, KDM2A, KDM2B, KDM4A,
KDM5A, KDM7A, KHSRP, KIAA0586, KIAA0753, KICS2, KIF11, KIF13A, KIF15, KIF18A, KIF18B, KIF20A, KIF20B, KIF22, KIF23, KIF24, KIF2A, KIF2B, KIF2C, KIF3A, KIF3B, KIF4A, KIF9, KIFAP3, KIFBP,
KIFC1, KIFC3, KITLG, KIZ, KLHL1, KLHL17, KLHL2, KLHL20, KLHL21, KLHL22, KLHL27, KLHL3, KLHL4, KLHL41, KLHL42, KLHL5, KLHL7, KLK6, KMT5A, KNL1, KNOP1, KNSTRN, KNTC1, KPTN, KRI1,
KRR1, KRT1, KRT13, KRT16, KRT18, KRT2, KRT24, KRT77, KRT8, KY, L3MBTL1, LANCL2, LARP4B, LAS1L, LASP1, LCP1, LDB3, LDOC1, LEO1, LIG4, LIMA1, LIMD1, LIN28A, LIN28B, LIPE,
LLGL1, LMLN, LOC81691, LONP1, LOXL2, LPCAT1, LPCAT2, LPXN, LRIF1, LRP1, LRPPRC, LRRC10, LRRC26, LRRC45, LRRC59, LRRCC1, LRRFIP1, LSM1, LSM14A, LSM6, LSP1, LSS, LY6K, LYAR, LYST,
LZTS2, LZTS3, MACF1, MACROH2A1, MACROH2A2, MAD1L1, MAD2L1, MAD2L1BP, MAD2L2, MAEA, MAEL, MAF1, MAK, MAK16, MALT1, MAP10, MAP1S, MAP2, MAP2K5, MAP2K6, MAP3K11, MAP4, MAP7, MAP7D1, MAP7D2,
MAP7D3, MAPK1, MAPK3, MAPKAPK2, MAPRE1, MAPRE2, MAPT, MARCKS, MARK1, MARK4, MARVELD1, MAST1, MAST2, MASTL, MBD6, MBIP, MBNL1, MCF2, MCIDAS, MCM10, MCM2, MCM3, MCRS1, MDC1, MDFIC,
MDH1, MDM2, MDN1, MEAF6, MED1, MED12, MED27, MED28, MEIOB, METAP1, METTL1, METTL17, MEX3A, MEX3B, MFN2, MIB1, MICAL3, MID1, MID1IP1, MIDN, MIF4GD, MISP, MKI67, MKKS, MKNK2,
MKS1, MLLT1, MLPH, MMS19, MOB2, MORC3, MORF4L2, MOV10, MPG, MPHOSPH10, MPHOSPH6, MPHOSPH8, MPHOSPH9, MPLKIP, MPP1, MPRIP, MPZL2, MRI1, MRM2, MRO, MRPL11, MRPL13, MRPL14, MRPL18, MRPL19,
MRPL2, MRPL20, MRPL21, MRPL23, MRPL24, MRPL28, MRPL30, MRPL32, MRPL34, MRPL35, MRPL37, MRPL38, MRPL39, MRPL4, MRPL40, MRPL43, MRPL44, MRPL46, MRPL48, MRPL49, MRPL50, MRPL51, MRPL53, MRPL54, MRPL57,
MRPL9, MRPS10, MRPS12, MRPS14, MRPS22, MRPS23, MRPS25, MRPS27, MRPS30, MRPS31, MRPS34, MRPS9, MRTO4, MSH2, MSH3, MSH6, MSN, MSRA, MSRB1, MTBP, MTCL1, MTDH, MTERF1, MTERF2, MTG1,
MTG2, MTREX, MTRR, MTSS1, MTUS1, MTUS2, MUS81, MVB12A, MVP, MXI1, MYADM, MYBBP1A, MYBPC1, MYC, MYCBP, MYCBP2, MYH1, MYH10, MYH11, MYH13, MYH15, MYH2, MYH4, MYH6, MYH9,
MYL1, MYL2, MYLIP, MYLK3, MYO10, MYO18B, MYO1A, MYO1C, MYO1E, MYO1F, MYO9B, MYOD1, MYOT, MYOZ1, MYOZ2, MYRIP, MYSM1, MZT1, MZT2A, MZT2B, N4BP1, NAA10, NAA11, NANOG, NANOS2,
NANOS3, NARF, NAT10, NBAS, NBN, NCAPD2, NCAPG, NCAPH2, NCF2, NCK1, NCOA5, NDC80, NDE1, NDEL1, NDN, NDOR1, NDRG1, NDRG2, NEB, NEDD1, NEDD9, NEIL1, NEK1, NEK11, NEK2,
NEK8, NES, NEURL4, NEXN, NF1, NF2, NFATC2, NFATC3, NFATC4, NFE2, NFE2L2, NFIB, NFIC, NFKBIL1, NFS1, NGDN, NHERF1, NHP2, NIBAN2, NIFK, NIN, NIP7, NIT2, NKRF, NLE1,
NLRP5, NMD3, NME7, NME9, NMT1, NOAZFP, NOC2L, NOC3L, NOC4L, NOCT, NOD2, NOL10, NOL11, NOL12, NOL3, NOL4, NOL6, NOL7, NOL8, NOL9, NOLC1, NOM1, NONO, NOP10, NOP14,
NOP16, NOP2, NOP53, NOP56, NOP58, NOS1, NOS2, NOS3, NOSTRIN, NOTCH3, NOVA1, NOX4, NPFFR2, NPHP1, NPHP4, NPM1, NPM3, NPNT, NR0B1, NR1I3, NRIP1, NSA2, NSD1, NSD2, NSD3,
NSDHL, NSFL1C, NSMF, NSUN2, NSUN5, NUAK1, NUB1, NUBP2, NUCB1, NUCLEOLIN, NUDCD2, NUDT16, NUDT21, NUF2, NUFIP1, NUFIP2, NUMA1, NUP107, NUP133, NUP153, NUP160, NUP35, NUP37, NUP43, NUP85,
NUP98, NUSAP1, NVL, OASL, OBSCN, OBSL1, ODAD2, ODAD3, ODF2, ODF2L, OFD1, OGFOD1, OLA1, ONECUT2, OPHN1, ORC1, ORC2, ORC4, OSBP, OXR1, P3H4, PA2G4, PABPC1, PABPC4, PACSIN2,
PADI6, PAFAH1B1, PAFAH1B2, PAK1IP1, PALLD, PAN2, PAN3, PARD3, PARN, PARP1, PARP10, PARP2, PARP3, PARVA, PARVB, PARVG, PATL1, PATL2, PAWR, PBRM1, PBX4, PCDHB4, PCGF5, PCIF1, PCLO,
PCM1, PCNA, PCNT, PDCD11, PDE4D, PDE4DIP, PDE6D, PDLIM1, PDLIM2, PDLIM3, PDLIM5, PDLIM7, PDS5A, PDS5B, PDXP, PEAK1, PELP1, PER2, PES1, PEX14, PFDN2, PFN1, PFN2, PFN3, PFN4,
PGM1, PGRMC1, PHAX, PHC3, PHF12, PHF2, PHF6, PHF8, PHLDA1, PHLDB2, PHTF1, PIBF1, PICK1, PIMREG, PIN4, PINK1, PINX1, PITPNM1, PITX1, PIWIL1, PIWIL2, PIWIL4, PKD2, PKHD1, PKN2,
PKNOX2, PKP4, PLA2G3, PLEC, PLEK2, PLEKHA7, PLEKHH1, PLEKHH2, PLEKHH3, PLIN1, PLIN2, PLIN3, PLIN4, PLIN5, PLK1, PLK2, PLK3, PLK4, PLK5, PLSCR1, PML, PMS2, PNKP, PNMA1, PNMA2,
PNMA3, PNO1, PNP, PNPLA2, PNRC2, POC1A, POC1B, POC5, POLA1, POLDIP2, POLG, POLG2, POLN, POLR1A, POLR1B, POLR1E, POLR1F, POLR1G, POLR2A, POLR2C, POLR2D, POLR2F, POLR2G, POLR3H, POLRMT,
POU6F1, PPID, PPL, PPM1E, PPP1CA, PPP1CB, PPP1CC, PPP1R12A, PPP1R18, PPP1R26, PPP1R42, PPP1R7, PPP1R9A, PPP1R9B, PPP2CA, PPP2R1A, PPP2R2B, PPP2R3C, PPP4R2, PQBP1, PRC1, PRDM7, PRDM9, PRDX1, PREPL,
PRKACA, PRKACB, PRKAR2A, PRKAR2B, PRKCE, PRKCI, PRKDC, PRKRIP1, PRMT2, PRMT3, PRMT7, PROCR, PRP4K, PRPF19, PRRX1, PSAP, PSEN1, PSEN2, PSMA1, PSMA2, PSMA4, PSMA6, PSMB3, PSMB5, PSMC2,
PSMC3, PSMD10, PSPC1, PSRC1, PSTPIP2, PTBP1, PTK2, PTK2B, PTP4A1, PTPN12, PTPN13, PTPN14, PTPN21, PTPN3, PTPN4, PTPN6, PTPN7, PUM2, PUM3, PUS1, PWP1, PYCARD, PYM1, RAB11FIP3, RAB22A,
RAB29, RAB3IP, RAB5A, RAB5C, RAB6C, RAB8A, RABGAP1, RABL6, RAC1, RACGAP1, RACK1, RAD1, RAD18, RAD21, RAD21L1, RAD51, RAD51D, RAE1, RAI14, RAN, RANGAP1, RAP1B, RAP1GAP2, RAPH1, RAPSN,
RARA, RASL10A, RASL11A, RASSF1, RB1, RBBP5, RBBP6, RBBP8, RBBP9, RBL2, RBM15B, RBM19, RBM28, RBM34, RBM39, RBM4, RBM4B, RBPJ, RC3H1, RC3H2, RCC1, RCC2, RCL1, RCN2, RDM1,
RDX, REC8, RECQL5, RELL1, REPIN1, REV3L, REXO2, REXO4, RFC1, RFLNB, RGCC, RGS12, RGS14, RGS2, RHBG, RHNO1, RHOA, RHOF, RHOU, RIC8B, RIF1, RIGI, RILPL1, RILPL2, RIN1,
RINL, RIOX1, RIOX2, RIPK2, RIPOR2, RITA1, RMDN1, RND1, RNF111, RNF128, RNF19A, RNF20, RNF213, RNF8, RNMT, ROCK1, ROCK2, RP2, RPAIN, RPAP2, RPF1, RPF2, RPGR, RPGRIP1L, RPL10A,
RPL11, RPL13, RPL13A, RPL15, RPL18, RPL19, RPL21, RPL22L1, RPL23, RPL23A, RPL27, RPL28, RPL3, RPL32, RPL34, RPL35, RPL36, RPL36A, RPL3L, RPL4, RPL5, RPL6, RPL7, RPL7A, RPL7L1,
RPL8, RPL9, RPLP0, RPP21, RPS10, RPS11, RPS13, RPS14, RPS17, RPS18, RPS19, RPS19BP1, RPS2, RPS23, RPS24, RPS25, RPS27, RPS27A, RPS27L, RPS3, RPS3A, RPS4X, RPS4Y2, RPS6, RPS6KA1,
RPS6KA2, RPS6KA6, RPS6KL1, RPS7, RPS9, RRBP1, RREB1, RRN3, RRP1, RRP12, RRP15, RRP1B, RRP36, RRP8, RRP9, RRS1, RSAD2, RSL1D1, RSL24D1, RSPH4A, RSPH9, RTF1, RUNX3, RUSC1, S100A12,
S100A14, S100A16, S100A3, S100A8, S100A9, SAP30BP, SAP30L, SAPCD2, SASS6, SBDS, SCAF11, SCCPDH, SCIN, SCLT1, SCNN1A, SCNN1D, SCO1, SCO2, SDAD1, SDCBP, SDCCAG8, SDR9C7, SEC13, SEC62, SEH1L,
SELE, SELENBP1, SENP3, SENP5, SEPTIN10, SEPTIN12, SEPTIN14, SEPTIN2, SEPTIN3, SEPTIN4, SEPTIN5, SEPTIN6, SEPTIN7, SEPTIN8, SEPTIN9, SERGEF, SERP1, SERPINB13, SETD1A, SETD1B, SETD2, SETD7, SETDB2, SETMAR, SETX,
SF1, SFI1, SGCA, SGCB, SGCD, SGCE, SGCG, SGCZ, SGO1, SGO2, SH3GL1, SH3KBP1, SH3PXD2A, SH3PXD2B, SHMT2, SHQ1, SHROOM2, SHROOM3, SHROOM4, SIGMAR1, SIN3A, SIN3B, SIPA1, SIPA1L1, SIRT1,
SIRT2, SIRT6, SIRT7, SIX1, SKA1, SKI, SKP2, SLAIN2, SLC16A1, SLC16A3, SLC1A4, SLC25A5, SLC29A2, SLC2A1, SLC30A5, SLC30A9, SLC4A1, SLC7A11, SLC7A5, SLF1, SMAD4, SMARCA2, SMARCA4, SMARCA5, SMARCB1,
SMARCC1, SMARCE1, SMC1A, SMC2, SMC3, SMC6, SMCHD1, SMG6, SMG7, SMNDC1, SMTN, SMUG1, SNAP29, SNAPC3, SNAPC5, SNAPIN, SNCA, SNCG, SNRPA, SNRPB2, SNTA1, SNTB1, SNTG1, SNTG2, SNU13,
SNX10, SNX15, SOCS7, SOD2, SORBS1, SORBS2, SORBS3, SP110, SP4, SPAG1, SPAG16, SPAG4, SPAG5, SPAG6, SPART, SPAST, SPATA2, SPATA22, SPATA24, SPATA7, SPATC1, SPATS2L, SPC24, SPC25, SPECC1L,
SPEF1, SPG11, SPICE1, SPIDR, SPIN1, SPIRE1, SPIRE2, SPMIP4, SPOUT1, SPRN, SPRTN, SPRY2, SPTA1, SPTAN1, SPTB, SPTBN1, SQSTM1, SRA1, SRCIN1, SREBF2, SRP14, SRP19, SRP54, SRP68, SRP72,
SRPK2, SRSF5, SRSF9, SS18L1, SSBP1, SSH1, SSH2, SSH3, SSNA1, SSRP1, STAG1, STAG2, STAG3, STARD13, STARD9, STAT1, STAU1, STAU2, STIL, STK17B, STK24, STK26, STK35, STK38L, STK39,
STN1, STOM, STOML2, STON2, STOX1, STRA13, STRBP, STUB1, STX16, STX1B, STXBP4, SUB1, SUGT1, SUMO1, SUMO3, SUN2, SUPT16H, SUPT20H, SUPV3L1, SURF2, SURF6, SUV39H1, SUZ12, SVIL, SYCE3,
SYCP3, SYMPK, SYNE1, SYNE2, SYNM, SYNPO, SYNPO2, SYNPO2L, SYTL4, TACC1, TACC2, TACC3, TADA2A, TADA3, TAF13, TAF15, TAF1A, TAF4B, TAF5, TAOK2, TARS1, TAX1BP3, TBC1D31, TBCA, TBCB,
TBCC, TBCCD1, TBCEL, TBL3, TCEA1, TCEA2, TCERG1, TCHH, TCHP, TCOF1, TCP1, TCTN1, TCTN2, TDP2, TDRD1, TDRD5, TDRD6, TDRD7, TDRD9, TDRKH, TEC, TEFM, TENM1, TENT4B, TERF1,
TERF2IP, TERT, TEX10, TEX14, TEX35, TFAM, TFAP2A, TFB1M, TFB2M, TFPT, TGFB1I1, THAP2, THAP6, THAP7, THUMPD3, THYN1, TIA1, TIAL1, TIMELESS, TIMM13, TLE1, TLN2, TMA16, TMEM216, TMEM67,
TMOD1, TMSB10, TMSB4X, TMSB4Y, TMT1A, TMX1, TNFAIP1, TNFAIP3, TNIK, TNNC1, TNRC6A, TNRC6B, TNS1, TNS4, TOE1, TOP1, TOP1MT, TOP2A, TOP2B, TOP3A, TOP3B, TOPBP1, TOPORS, TOR1A, TP53,
TP53BP1, TPGS1, TPM1, TPM3, TPM4, TPR, TPX2, TRA2A, TRADD, TRAF4, TRAF5, TRAF6, TRAIP, TRAP1, TREX1, TRIB2, TRIM21, TRIM29, TRIM36, TRIM41, TRIM5, TRIM67, TRIM68, TRIM71, TRIM9,
TRIOBP, TRIP10, TRIP11, TRIP6, TRMT10A, TRMT10C, TRPA1, TRPC4, TRPV4, TSC2, TSEN15, TSEN2, TSEN34, TSEN54, TSG101, TSKS, TSPYL1, TSPYL2, TSR1, TSSK2, TTBK2, TTC17, TTC19, TTC21B, TTC28,
TTC8, TTF1, TTI2, TTK, TTLL11, TTLL3, TTLL4, TTLL5, TTLL7, TTN, TUBA1A, TUBB, TUBB4B, TUBD1, TUBG1, TUBG2, TUBGCP2, TUBGCP3, TUBGCP4, TUBGCP5, TUBGCP6, TUFM, TULP3, TUT1, TUT4,
TWF1, TWF2, TWNK, TXN2, TXNDC2, TXNDC9, TXNRD1, TYK2, TYMS, UACA, UBA52, UBE2A, UBE2B, UBE2K, UBLCP1, UBR4, UBTF, UBXN11, UBXN6, UHMK1, UNC119, UPF1, UQCC2, URB1, URB2,
USH1C, USH1G, USH2A, USO1, USP2, USP20, USP28, USP33, USP36, USP44, UTP11, UTP14A, UTP14C, UTP15, UTP18, UTP20, UTP23, UTP25, UTP3, UTP4, UTP6, UTRN, UVSSA, UXT, VAPA,
VASP, VCAM1, VCL, VCP, VCX, VCX3A, VCX3B, VDAC1, VDAC2, VHL, VILL, VIM, VPS25, VPS37A, VPS41, VPS4A, VPS4B, VRK1, WAPL, WAS, WASF1, WASF2, WASF3, WASHC1, WASHC3,
WASL, WBP2NL, WDPCP, WDR1, WDR11, WDR12, WDR19, WDR3, WDR33, WDR35, WDR36, WDR43, WDR46, WDR55, WDR74, WDR75, WIPF1, WIPF2, WIPI1, WRAP73, WRN, WT1, WTAP, WTIP, XPC,
XPO1, XPO6, XRCC2, XRCC4, XRCC5, XRCC6, XRN1, XRN2, YBX1, YBX2, YEATS2, YEATS4, YPEL2, YPEL3, YPEL4, YTHDF2, ZBED1, ZBED6, ZBTB16, ZBTB18, ZBTB32, ZBTB33, ZC3H12D, ZC3H14, ZC3H15,
ZCCHC17, ZCCHC7, ZDHHC7, ZFHX3, ZFP36, ZFR, ZFYVE19, ZFYVE26, ZMAT3, ZMYM4, ZMYND11, ZNF106, ZNF12, ZNF146, ZNF174, ZNF175, ZNF185, ZNF207, ZNF263, ZNF268, ZNF274, ZNF322, ZNF346, ZNF385A, ZNF415,
ZNF506, ZNF593, ZNF622, ZNF655, ZNF687, ZNF74, ZNF750, ZPR1, ZW10, ZWILCH, ZWINT, ZZZ3

Link: http://amigo.geneontology.org/amigo/term/GO:0043228
